microRNA set: apolipoprotein A-I binding (GO:0034186)
Species: Homo sapiens
Database: miEAA, GO Annotations indirect mature

microRNAs (63):
hsa-miR-3152-5p, hsa-miR-106b-5p, hsa-miR-214-3p, hsa-miR-324-5p, hsa-miR-6513-3p, hsa-miR-6855-3p, hsa-miR-197-3p, hsa-miR-519d-3p, hsa-miR-134-5p, hsa-miR-744-5p, hsa-miR-6890-3p, hsa-miR-106a-3p, hsa-miR-5571-5p, hsa-miR-33a-3p, hsa-miR-96-5p, hsa-miR-19a-3p, hsa-miR-26a-5p, hsa-miR-4513, hsa-miR-3118, hsa-miR-331-3p, hsa-miR-185-5p, hsa-miR-26b-5p, hsa-miR-877-3p, hsa-miR-20a-5p, hsa-miR-1297,
hsa-miR-33b-3p, hsa-miR-1304-3p, hsa-miR-302a-3p, hsa-miR-450b-5p, hsa-miR-501-5p, hsa-miR-3136-5p, hsa-miR-5739, hsa-miR-20b-5p, hsa-miR-3610, hsa-miR-5091, hsa-miR-6516-3p, hsa-miR-34a-5p, hsa-miR-4439, hsa-miR-27b-3p, hsa-miR-93-5p, hsa-miR-613, hsa-miR-498-5p, hsa-miR-3121-5p, hsa-miR-27a-3p, hsa-miR-125b-5p, hsa-miR-3167, hsa-miR-4465, hsa-miR-6857-3p, hsa-miR-223-3p, hsa-miR-876-5p,
hsa-miR-33a-5p, hsa-miR-1-3p, hsa-miR-8064, hsa-miR-128-3p, hsa-miR-17-5p, hsa-miR-615-3p, hsa-miR-92a-3p, hsa-miR-16-5p, hsa-miR-5003-3p, hsa-miR-148a-5p, hsa-miR-6836-3p, hsa-miR-33b-5p, hsa-miR-335-3p
